Disease: nephrotic syndrome type 20
Species: Mus musculus
Database: Alliance of Genome Resources disease annotations
Description: A familial nephrotic syndrome that has material basis in X-linked renal disorder characterized by onset of steroid-resistant nephrotic syndrome and proteinuria in the first years of life in affected males.
Identifier: DOID:0070357
Synonyms: NPHS20; TBC1D8B-RELATED CONDITION
Parent terms: is a familial nephrotic syndrome
Evidence codes: IEA electronic annotation

Associated genes (4):
- Tbc1d8 (TBC1 domain family, member 8): implicated via orthology, IEA based on Tbc1d8-9 (Dme)
- Tbc1d8b (TBC1 domain family, member 8B): implicated via orthology, IEA based on TBC1D8B (Hsa), Tbc1d8-9 (Dme)
- Tbc1d9 (TBC1 domain family, member 9): implicated via orthology, IEA based on Tbc1d8-9 (Dme)
- Tbc1d9b (TBC1 domain family, member 9B): implicated via orthology, IEA based on Tbc1d8-9 (Dme)
